Organism: Caenorhabditis elegans
Source: WormBase phenotype annotations

Genes whose perturbation gives this phenotype (5):
- ftt-2 (14-3-3 domain-containing protein;14-3-3-like protein 2): (RNAi) WBPaper00036472
- aap-1 (SH2 domain-containing protein): (RNAi) WBPaper00005614
- cep-1 (Transcription factor cep-1): (RNAi) WBPaper00031034
- ist-1 (IRS-type PTB domain-containing protein): (RNAi) WBPaper00005614
- daf-16 (Forkhead box protein O): (RNAi) WBPaper00025199

Further genes annotated to more specific terms (72):
- 21ur-12283 (ncRNA)
- 21ur-13012 (ncRNA)
- 21ur-2713 (ncRNA)
- 21ur-7573 (ncRNA)
- akt-1 (Serine/threonine-protein kinase akt-1)
- cdh-12 (Cadherin domain-containing protein)
- cha-1 (Choline O-acetyltransferase)
- che-1 (C2H2-type domain-containing protein;Transcription factor che-1)
- che-12 (Crescerin-like protein che-12)
- che-3 (Cytoplasmic dynein 2 heavy chain 1)
- D2092.13 (ncRNA)
- daf-10 (Intraflagellar transport protein 122 homolog)
- daf-12 (Nuclear hormone receptor HR3;Nuclear hormone receptor family member daf-12)
- daf-22 (Non-specific lipid-transfer protein-like 2)
- daf-37 (G-protein coupled receptor daf-37)
- daf-6 (SSD domain-containing protein)
- daf-9 (3-ketosteroid oxygenase;Cytochrome P450)
- eak-3 (Enhancer of AKt-1 null)
- egl-4 (cGMP-dependent protein kinase;cGMP-dependent protein kinase egl-4)
- egl-40
- F02E8.9 (ncRNA)
- fbxl-1 (F-box/LRR-repeat protein fbxl-1)
- flp-1 (SQPNFLRF-amide)
- flp-10 (FMRF-Like Peptide)
- flp-11 (SPLDEEDFAPESPLQ-amide)
- flp-17 (FMRF-Like Peptide)
- flp-18 (SVPGVLRF-amide 3)
- flp-2 (SPREPIRF-amide)
- flp-21 (GLGPRPLRF-amide)
- flp-25 (FMRF-Like Peptide)
- flp-26 (GGAGEPLAFSPDMLSLRF-amide)
- flp-34 (FMRF-Like Peptide)
- flp-6 (QQDSEVEREMM)
- flp-8 (FMRF-Like Peptide)
- gck-2 (Mitogen-activated protein kinase kinase kinase kinase)
- glc-4 (Glutamate-gated ChLoride channel)
- gpa-3 (Guanine nucleotide-binding protein alpha-3 subunit)
- hen-1 (HEsitatioN behavior)
- hsd-1 (3beta-hydroxysteroid dehydrogenase/Delta(5)-Delta(4) isomerase 1)
- ins-23 (putative insulin-like peptide alpha-type 3)
- ins-35 (INSulin related)
- maco-1 (Macoilin)
- ncr-1 (NPC intracellular cholesterol transporter 1 homolog 1)
- npr-39 (G-protein coupled receptors family 1 profile domain-containing protein)
- num-1 (Numb-related protein 1;PID domain-containing protein)
- oga-1 (protein O-GlcNAcase)
- ogt-1 (UDP-N-acetylglucosamine--peptide N-acetylglucosaminyltransferase;protein O-GlcNAc transferase)
- qui-1 (Protein qui-1)
- R13H8.3 (ncRNA)
- R13H8.4 (ncRNA)
- R13H8.5 (ncRNA)
- R13H8.6
- rict-1 (RICTOR_N domain-containing protein;Rapamycin-insensitive companion of mTOR domain-containing protein)
- sbt-1 (Neuroendocrine protein 7B2)
- scd-2 (ALK tyrosine kinase receptor homolog scd-2)
- sdf-9 (Protein sdf-9)
- sgo-1 (Shugoshin)
- shk-1 (Potassium voltage-gated channel protein shk-1)
- srbc-64 (Serpentine Receptor, class BC (Class B-like))
- srbc-66 (Serpentine Receptor, class BC (Class B-like))
- strm-1 (Sterol 4-C-methyltransferase strm-1)
- ttbk-3 (non-specific serine/threonine protein kinase)
- ttbk-4 (non-specific serine/threonine protein kinase)
- ttbk-5 (non-specific serine/threonine protein kinase)
- ttbk-7 (Protein kinase domain-containing protein)
- ttx-1 (Homeobox protein ttx-1)
- unc-104 (Kinesin-like protein unc-104)
- unc-17 (Vesicular acetylcholine transporter unc-17)
- unc-60 (Actin-depolymerizing factor 2)
- vab-1 (Ephrin receptor 1)
- vps-18 (Vacuolar protein sorting-associated protein 18 homolog)
- W07E11.1 (glutamate synthase (NADH))

Phenotype: dauer induction variant
Animals exhibit variations in the entry into the dauer stage when exposed to conditions that induce dauer formation in control animals.
Identifier: WBPhenotype:0001539
Parent terms: is a dauer development phenotype
Child terms with annotated genes: pheromone induced dauer formation variant (62); starvation induced dauer formation variant (5); temperature induced dauer formation variant (8); sterol induced dauer formation variant (5)
